SP5 (Sp5 transcription factor)
Homo sapiens, ChEA3 tissue library, osteoblast

Content: genes co-expressed with the factor in samples of this tissue

Co-expressed genes (300):
BASP1P1, RP1-144F13.4, APOC2, CSF3R, RP11-302F12.2, PPP1R26P4, RP11-322E11.1, CKBP1, RP11-766F14.2, ACTL7B, AHCYP5, AMDHD1, MS4A4E, OR2T3, SLC4A1APP2, TAS1R2, BSNDP4, IGLV4-3, OR51C1, DDX39AP1, ADIG, LA16C-60G3.7, ADAD1, RP11-498E11.2, NEUROG1,
AC068042.1, FAM166AP5, IFNWP15, IGHV3-73, KLF3P2, KRTAP10-10, NANOGP2, NDUFB9P3, OR10H1, OR4L1, OR8A2P, RP11-453O22.1, RP11-521P1.1, RP4-614C10.5, ZFYVE9P1, VCX3A, AC079325.5, AP006294.2, C10orf120, CTD-3187F8.12, CYB5AP4, GLT6D1, KRTAP19-4, NMNAT1P2, NMS,
OPN1MW3, OR4K6P, OR56A3, OR7A10, PRSS38, RARRES2P3, RP11-112L18.1, RP11-447E20.1, RP11-53M11.5, RP11-548K12.9, SLC2AXP1, SPINT3, OR2Y1, RP11-536C10.14, OR2AT1P, SALL1P1, HMHB1, AC092568.1, FAM32BP, DEFB132, OPN1LW, CTB-52I2.3, TRIM40, LOXHD1, UNC93A,
CEACAM18, ADAM18, HOXB1, GH1, RP11-8P13.1, PPP1R10P1, OR56A7P, OR6C74, RP11-285M22.2, RP11-583F24.5, KRTAP19-2, RP11-185O21.1, RP11-96J19.4, RP11-983G14.5, SSX8P, HM190170.1, FFAR3, MUC17, RP11-223J15.2, IL9RP2, KRTAP10-1, OR51G1, PNPLA1, SRMP1, PLA2G4F,
KIR2DL4, MUC16, PCED1CP, PRR23B, SGSM1, PRR20C, ZNF831, C16orf82, OR7E41P, OR8B2, RP11-560A7.1, RP11-822E23.5, ZNRF4, OR10H2, PRR20A, PRR20B, PRR20D, PRR20E, SALL4P2, NIFKP8, HRG, LL0XNC01-16G2.1, RP11-809N15.3, MAP4K1, CNN2P3,
KRTAP12-1, RP11-22N12.2, CDK5P1, RNASE10, OR6K6, SCGB3A2, KRT18P67, RP11-192H23.4, MUC22, DYDC1, CH17-53B9.4, LRRTM4, ATP4A, CD300LG, SLC22A7, ADRA1A, CD3D, OR2Z1, KLK10, HYAL6P, CST9L, ACTRT1, AC079753.4, RP11-321E2.2, EPHA10,
NEU2, TATDN2P1, SLC12A3, OR7E25P, VN2R3P, CTB-88F18.2, GRAMD2A, NDP, SLC22A20P, CIMIP1, KRT127P, RP11-56P9.10, LACTBL1, CPLX2, SRRM4, OTOP3, OR4N1P, PRAMEF11, RETNLB, CT476828.21, CT476828.5, SYT5, SLC26A8, GSX1, GPR142,
PGBP, CES3, SLC19A3, SIGLEC20P, GPX5, MEP1A, NR1H4, LRRK1, CCDC27, RP4-809F18.1, UBQLN3, VPREB1, AC009299.4, USP17L11, ROCK1P1, PRR30, AC073143.1, AC093698.4, AC130464.1, AF238378.7, AGGF1P7, AL133247.3, ARL2BPP7, BIRC8, CARTPT,
CCT4P1, CH17-118O6.4, CH17-223I5.1, CLEC6A, CLRN2, CT45A2, CT45A8, CTB-23I7.2, CTD-2343P13.1, CYP2AC1P, CYP4F10P, EXOGP1, FGF3, GHC-1077H7.2, GU182343.1, IGKV2D-29, IGKV3D-11, IGKV3OR2-5, IGLJ5, IGLV3-24, JKAMPP1, KB-1247B1.1, KRT8P30, KRTAP21-3, LARP7P4,
LCE1A, LL0XNC01-177E8.2, LL22NC03-23C6.15, LSM6P2, LYPLA1P1, MAGEB5, MAS1L, MED28P8, MTCO2P5, MTND3P9, OR10AK1P, OR10D4P, OR10S1, OR12D1, OR2B4P, OR3A4P, OR4C9P, OR4E2, OR52N5, OR5AR1, OR6C71P, OR6K2, OR7E10P, OR7E140P, OR8C1P,
OR8I4P, PABPC1L2B, PEBP1P3, PHOX2B, PRAMEF32P, PRAMEF5, PRM2, PYY3, RAC1P7, RBM43P1, RP1-154J13.3, RP1-203C2.4, RP1-20I3.3, RP1-298M8.1, RP11-1137G4.4, RP11-1315F8.2, RP11-133L14.2, RP11-169E6.3, RP11-298E10.1, RP11-312J18.7, RP11-313I2.13, RP11-351E7.2, RP11-359P18.7, RP11-38O23.7, RP11-401G5.1,
RP11-419C19.3, RP11-457K10.2, RP11-463J7.1, RP11-478H13.4, RP11-498M14.1, RP11-548K12.12, RP11-578F21.13, RP11-585F1.8, RP11-5N11.1, RP11-75N20.2, RP11-767C6.1, RP11-787P24.4, RP11-791G16.5, RP11-810K23.6, RP11-812D23.1, RP11-960H2.1, RP13-93L13.1, RP6-29D12.2, RPEP2, RPL21P12, RPL31P13, RPL31P40, RPL31P56, RRM2P4, SETP15
